# Leber congenital amaurosis 19

Organism: Homo sapiens
Source: Rat Genome Database disease ontology annotations
Evidence codes: IAGP association of genotype and phenotype; ISS sequence or structural similarity

A Leber congenital amaurosis that has material basis in mutation in the USP45 gene on chromosome 6q16.

Genes annotated directly (1):
- USP45 (ubiquitin specific peptidase 45): IAGP from ClinVar; IAGP from OMIM; IAGP from ClinVar PMID:25741868; 1 more

Identifier: DOID:0081169
Synonyms: LCA19
Parent terms: is a Leber congenital amaurosis
